ZNF35 (zinc finger protein 35)
Homo sapiens, ChEA3 tissue library, lung

Content: genes co-expressed with the factor in samples of this tissue

Co-expressed genes (300):
ARCN1, FGF1, F2RL2, EEF1A1P6, RP11-577H5.1, KRTAP1-1, GAPDHP55, SHISA4, CTC-563A5.4, HSPB1P1, TPT1P2, LRPAP1, RP11-439L8.2, SNAP23P1, CSTF1, PPP2R1B, ANGPTL2, TOR1A, SELENOM, ATG12, GTF2IP23, KRTAP2-3, RP11-29H23.5, FGF7, RP11-529H22.1,
CNN2P12, KRTAP1-5, GAPDHP58, GSTT1, TCAF1P1, GDF5, AC108479.2, BOLA2B, KDELR3, TMEM240, POTEJ, RCN3, CPZ, UBA3, PPP1R11P1, ALG1L9P, TSLIG2, RPS4XP14, ZBTB49, RPL15P18, BPGM, COL1A2, STT3A, GTF2H1, RP4-682C21.2,
RP11-467H10.1, CASTOR2, EIF4G2, ZBTB6, STBD1, SCAMP3, TPM3P1, EEF1A1P24, RGS4, RP11-178D12.2, RPL7P59, MFAP4, PRR13P3, SPATC1L, FKBP10, EEF1A1P17, RP11-553P9.1, PODNL1, RPL14P1, DHX29, MANBAL, C5orf15, PGBD1, THAP7, MRGPRF,
ZNF180, AC091633.2, ATP5PDP1, CD276, MYOZ2, GAPDHP63, SMPD1, EMC1, DCAF6, ANXA2P2, NPM1P21, P3H1, RP11-490H24.5, ZNF521, BSG, GAPDHP40, SH3GL1P2, RP11-25H11.1, RP11-16L9.1, GAPDHP70, ALDH1B1, GPSM1, BMP4, FKBP7, GOT2,
PNPLA3, GLG1, RP11-419M24.5, RP5-878I13.1, QSOX1, AC125238.2, CCL11, DDX6P2, RPSAP63, AC009133.22, MED31, GOPC, PNKDP1, TLK1P1, GAPDHP2, AC010904.1, ANXA2P1, COTL1P2, PDGFRB, AC109815.2, NTF3, GAPDHP67, XXBAC-BPG248L24.12, RPL4P2, NRSN2,
RP11-697E2.12, RP11-136H13.2, RP11-23F23.3, KRTAP2-4, TBC1D19, RP11-343B22.2, LIMS4, NDUFA5P10, RAET1G, PSG10P, FKBP1C, RP11-397G5.2, ABRAXAS2, EIF3LP3, HMGB1P48, ADRA1D, RP11-603B24.2, ELK1, CTC-340A15.1, GAPDHP61, SLC66A1LP, CTC-458A3.1, PCDHGA12, CXCL6, ZNF45,
RP11-758N13.3, GAPDHP64, PLOD1, SSR3, C8orf88, UQCR10, INSC, HSP90AB4P, NFE2L3P1, PKMP5, CDC123, RP11-416L21.1, ADAM33, DPP3, RP5-1068B5.1, PEMT, CERCAM, TBL2, OR7E39P, INSYN2B, ECM1, CTD-2207O23.12, TUBB8P11, CCL26, LRRC37A5P,
HSPA8P5, AC090958.1, NAV1, GOLGA5, PSG5, TWIST2, OSR1, MGARP, RPS24P6, EPHA5, KCTD9P4, DDX43, HSD17B1, RAB3A, RP11-857B24.3, NPAS4, RP13-228J13.6, USP11, PFKFB1, BRD7P4, EPDR1, CNPY4, ACO1, BTBD18, SRPX2,
CAVIN3, OR7E43P, SLC39A9, RP11-365O16.5, FXNP2, PCDHB8, GALNT5, RPS24P8, SEC31A, CHEK1, MRPL49, CCL7, E2F7, AC002310.10, PSG1, AP1S1, ALKAL1, HNRNPA1P55, GAPDHP68, RP11-557F20.2, RP11-214N16.2, CLDN22, LNPK, PCDHGA7, ATG13,
NAGLU, POLR2H, PIAS1, DDB1, MAGED1, FGD1, PPP1R8, MED29, GPAM, PEDS1-UBE2V1, RP11-244F12.1, RAB23, RBFOX2, CLIC4P3, LARS1, CTA-351J1.1, RPL5P24, ARL3, DUSP14, PRPH2, EEF1A1P16, HGH1, RP3-417G15.1, ZBTB24, NCSTN,
FMOD, SLC7A13, SACS, TNFRSF10D, GARS1, CLMP, DOLK, CAPRIN1, PLEKHA4, MAMLD1, IKBIP, RARS1, PARS2, DIRAS1, PUSL1, GPR161, IFI27L2, RTL8C, OAF, HSPA8P8, SMG8, CCL2, CNIH2, PCDHGA11, LGMN,
P3H3, NPM1P37, TTC27, ADAMTS12, XIRP1, RP11-288G3.3, RPL12P17, BOD1, NIPA2, ALG1, RPS4XP10, PRKCSH, TMED9, PRMT7, KCTD4, TLCD5, RPAP1, ARSB, SPON2, RBM42, XXBAC-B562F10.11, TUBB8P9, PCOLCE, PLPPR2, RP1-292B18.1
